Phenotype: hypovolemia
Species: Mus musculus
Database: Mouse Genome Informatics, Mammalian Phenotype annotations of single-gene genotypes
Description: an abnormally decreased amount of space occupied by blood in the vessels
Identifier: MP:0010128
Synonyms: hypovolaemia
Parent terms: is a abnormal blood volume

Genes whose perturbation gives this phenotype (5):
- Nr3c2 (nuclear receptor subfamily 3, group C, member 2): Nr3c2<tm1Gsc>/Nr3c2<tm1Gsc> PMID:9689096
- Npr3 (natriuretic peptide receptor 3): Npr3<tm1Unc>/Npr3<tm1Unc> PMID:10377427; Npr3<tm1Unc>/Npr3<+> PMID:10377427
- Aip (aryl-hydrocarbon receptor-interacting protein): Aip<tm1Bra>/Aip<tm1Bra> PMID:17916558
- Tgfb1 (transforming growth factor, beta 1): Tgfb1<tm1.1Mki>/Tgfb1<tm1.1Mki> PMID:23503843
- Clcnkb (chloride channel, voltage-sensitive Kb): Clcnkb<em1Haca>/Clcnkb<em1Haca> PMID:27421685
